Organism: Homo sapiens
Source: DISEASES (Jensen lab), knowledge channel; confidence from 1 to 5

Genes annotated directly (1):
- RNF213 (ring finger protein 213): confidence 5, MedlinePlus

Term: ICD10:I675
